ahr
Homo sapiens, Harmonizome dataset GeneRIF Biological Term Annotations

aryl hydrocarbon receptor. This gene encodes a ligand-activated transcription factor involved in the regulation of biological responses to planar aromatic hydrocarbons. This receptor has been shown to regulate xenobiotic-metabolizing enzymes such as cytochrome P450. Its ligands included a variety of aromatic hydrocarbons. [provided by RefSeq, Jul 2008] (NCBI Entrez Gene Database, 196)

Set type: biological term
Association: gene-biological term associations from literature-supported statements describing functions of genes
Measurement: association by literature curation

Genes (77):
ITGB7 UGT1A ARNT CXCL8 MAPK3 IL6 CCNG2 EGR1 CREB1 FHL2 TP53 SULT1E1 NR1I2 AHRR POU5F1 ESR1 CUL4B IGF2 NR3C1 ABCG2 GATA3 BTRC MAF CYP1A2 AHR
TFAP2A NFKB1 THBS1 HNF1A HSP90AB1 IL4 VEGFA PON1 CYP1A1 PAEP AIP KCNS3 RELA SMAD3 CD4 BAX MAPK1 SPP1 ADAMTS1 ABCB6 ELAVL1 TPSG1 CTNNB1 NFIC PPARA
UGT1A1 MUC5AC JUP TIPARP NFE2L2 RAF1 PPARGC1B ATF4 NCOA4 BRCA1 E2F1 NRIP1 CYP1B1 CCL5 ADRB2 HES1 RELB IL22 IL9 FSCN1 PTGS2 AR ABCC4 FOXA1 EGLN1
TGFB1 ALDH1A1
